Organism: Homo sapiens
Source: miEAA, NPInter mature

microRNAs (11):
hsa-miR-708-3p, hsa-miR-7-2-3p, hsa-miR-3163, hsa-miR-1244, hsa-miR-936, hsa-miR-126-3p, hsa-miR-1272, hsa-miR-495-3p, hsa-miR-3065-3p, hsa-miR-324-3p, hsa-miR-7-1-3p

microRNA set: BTN3A1
